Organism: Rattus norvegicus
Source: Gene Ontology annotations
Aspect: biological process
Evidence codes: IEA electronic annotation; ISO sequence orthology

Genes annotated directly (2):
- Atp13a2 (ATPase cation transporting 13A2): involved in, IEA; ISO
- Slc45a4 (solute carrier family 45, member 4): involved in, IEA

GO term: spermine transmembrane transport
The process in which spermine is transported across a membrane.
Identifier: GO:1903710
Parent terms: is a spermine transport; is a polyamine transmembrane transport
